Wolff-Parkinson-White Syndrome
Homo sapiens, Harmonizome dataset DisGeNET Gene-Disease Associations

A disorder of the cardiac conduction system of the heart characterized by ventricular preexcitation due to the presence of an abnormal accessory atrioventricular electrical conduction pathway. (Human Phenotype Ontology, HP_0001716)

Link: https://www.disgenet.org/browser/0/1/0/C1963282
Set type: disease
Association: gene-disease associations curated from genetic association studies
Measurement: genetic association by data aggregation from genome-wide association and other genetic association studies

Genes (36):
TNNT2, SLC26A4, TSC1, PRKAA1, NODAL, MYH6, SCN5A, TBX20, TSC2, MT-CYB, PRKAG3, ACTC1, APRT, MYH7, MT-ND1, PRKAB1, MFAP1, TTN, MT-ND5, MT-CO1, MT-ND4, IFNG, GAA, MT-CO3, PRKAA2,
MT-ND6, MT-CO2, JAG1, ABCC9, LAMP2, KCNQ1, MRPS14, ARSD, BMPR1A, PRKAG2, BMP2
